Organism: Homo sapiens
Source: Enrichr library PanglaoDB Augmented 2021
Set type: marker genes of a cell type
Resource: https://panglaodb.se/

Genes (235):
HS3ST1, TCF7L1, ABCA1, CDH9, TPSG1, SEC16B, RGS1, RASL12, CFP, HS6ST2, MRC1, TLR4, SHROOM4, HSPA13, PLSCR4, ENAH, ENPP2, BTK, SGCE, CD274, TPSAB1, GPX3, VWA5A, TNS1, CPA3,
ST6GALNAC3, CCDC141, NIBAN2, PLPP3, OSBPL8, TEK, MFGE8, PODN, CDC42BPA, KCNE3, COL15A1, PCBD1, RNASE1, ALDH1A1, DDC, LUM, ADGRL4, C1S, KDELR3, MYCT1, ACER3, DPT, ENPP3, PCDH7, C1QC,
CPA1, MEDAG, OPTN, KRT4, PLAU, OAF, GRIK2, HNMT, MEIS2, BMPR2, RAMP3, ROR1, PDGFRA, SYNPO2, FCER1A, CSRNP1, KIT, ITGA9, GPR34, MGST2, LRP1, GNAI1, MAOB, C1R, LYVE1,
RAB27B, SLC6A4, DGKI, CXCL12, SMARCA1, DAB2, GNAZ, IL17A, REM1, ALDH2, COBL, PAPSS2, HSD11B1, SLC31A2, NCEH1, IL1R1, GP1BA, HGF, DAPP1, HS2ST1, RNF128, OLFML2B, GASK1B, IL33, RAPGEF2,
ENO2, IDS, STK32B, COPZ2, ABCA8, LSAMP, ACVRL1, AQP1, IL4, COL1A2, MILR1, SPRED1, CYP11A1, EPB41L3, RBFOX1, GJA4, SLC29A1, LRRC66, LRATD1, HDC, CHST1, APLNR, CLEC14A, GSN, CALCRL,
HS3ST3A1, A2M, STARD13, FPR3, PID1, SLA, POSTN, NEO1, VSIG4, TRANK1, SGCD, TMEM176A, ADAMTS9, PLEK, ESYT3, ADGRF5, PCP4L1, CMA1, CREB3L1, ARMCX3, CXCR4, CYYR1, LDB2, PTGDS, RIN2,
CCR3, SPARCL1, ZDHHC13, LTC4S, C1QB, IGFBP7, FCER2, UNC13B, MITF, C1QA, LPAR1, SMPX, MXRA5, RIOK2, MLPH, KCTD12, FMO2, LAMA2, GPM6A, A4GALT, RNF180, LIMA1, CCL2, CRH, SLCO2B1,
HPGDS, DCN, ATL2, SPARC, TPH1, VCAM1, SOCS1, EXT1, CYBRD1, BBS10, CDH5, IL2RA, CTSG, ISLR, RGS13, SLC45A3, PDK4, MRGPRX2, SLC4A4, PLVAP, SLC7A5, C1QTNF5, MS4A2, MCEMP1, DUSP1,
DCLK3, NDST2, PDE1C, CLEC3B, CFH, VWF, CFD, SOCS2, CXCR2, KDR, ACHE, SSPN, CD34, C2, FHL5, CCR5, ADORA3, MRGPRX1, TMEM176B, CSF2RB, EDNRB, IL33R, LRRC32, RGL1, EDNRA,
DNM3, TIAM2, CD55, SERPING1, DYNC2I1, CCL7, PDGFRB, FMOD, CYP27A1, TPSB2

Gene set: Mast Cells
